Organism: Bos taurus
Source: Gene Ontology annotations
Aspect: molecular function
Evidence codes: IEA electronic annotation

Genes annotated directly (1):
- EXTL2 (exostosin like glycosyltransferase 2): enables, IEA

GO term: alpha-1,4-N-acetylgalactosaminyltransferase activity
Catalysis of the reaction: an N-acetyl-beta-D-galactosaminyl derivative + UDP-N-acetyl-alpha-D-galactosamine = an N-acetyl-alpha-D-galactosaminyl-(1->4)-N-acetyl-beta-D-galactosaminyl derivative + UDP + H+.
Identifier: GO:0035248
Synonyms: alpha-1,4-GalNAc transferase activity
Parent terms: is a acetylgalactosaminyltransferase activity
